Gene set: hematopoiesis
Species: Homo sapiens
Database: Harmonizome dataset GeneRIF Biological Term Annotations
Description: The process whose specific outcome is the progression of the myeloid and lymphoid derived organ/tissue systems of the blood and other parts of the body over time, from formation to the mature structure. The site of hemopoiesis is variable during development, but occurs primarily in bone marrow or kidney in many adult vertebrates. (Gene Ontology, GO_0030097)
Set type: biological term
Association: gene-biological term associations from literature-supported statements describing functions of genes
Measurement: association by literature curation

Genes (134):
TIMP2, NXPH1, AHR, DOT1L, MIR15A, MPL, ALOX5, ACE, TLR2, MEIS1, TERT, MYB, GFI1, JAG2, PTGS2, IL11, FN1, IHH, IKZF1, GLI3, CDKN1A, TGFBR1, PECAM1, GATA1, ZNF24,
ABCC13, MIR150, MMP26, EHMT2, DLL4, MIR29A, RUNX1T1, GMNN, PDCD2, HOXB4, ITGB3, ZNF521, SELP, SHH, TRPV6, NOTCH1, MLLT3, MYH11, BCL2, TIMP1, HLX, MAPK14, BIRC5, CXCR4, HAND2,
HGF, ACHE, PIGA, IL31, GATA3, MN1, KITLG, TP53, FGFR3, MECOM, WNT3A, CSF1R, GAB3, ADIPOQ, NCAM1, IL5, ITGA2B, PRKCH, FLT1, TRIM33, LCN2, DEK, PIM1, RUNX1, THPO,
PTPN11, HOXA9, MAEA, METAP2, CSF2, PGF, RETN, ZBTB16, SALL4, LMO2, IFNG, FLT3LG, EGR1, VENTX, RPS19, FLT3, WNT1, ELANE, STAT5B, AFF1, LYL1, SPI1, CALR, IGF1, NEWENTRY,
CHEK1, EZH2, JAK2, GATA2, TLR4, ELK1, CDKN1B, TAL1, TET2, APLN, NFIA, FADD, PLSCR1, CBFB, APLNR, BMP4, MIR155, ZBTB7A, VEGFA, KDM6A, MSI2, DLL1, FGF2, EPOR, RXRA,
WT1, HMGA2, KMT2A, HOXB2, PRL, CXCL12, PRC1, RUNX3, ARIH2
